GO term: growth hormone receptor binding
Species: Rattus norvegicus
Database: Gene Ontology annotations
Description: Binding to a growth hormone receptor.
Identifier: GO:0005131
Parent terms: is a cytokine receptor binding; is a hormone receptor binding
Aspect: molecular function
Evidence codes: IBA biological aspect of ancestor; IEA electronic annotation; IPI physical interaction; ISO sequence orthology; TAS traceable author statement

Genes annotated directly (7):
- Ghsr (growth hormone secretagogue receptor): enables, TAS PMID:12045256
- Socs2 (suppressor of cytokine signaling 2): enables, ISO
- Tyk2 (tyrosine kinase 2): enables, IEA; ISO
- Gh1 (growth hormone 1): enables, IEA; IBA; ISO
- Jak2 (Janus kinase 2): enables, IPI with UniProtKB:P10912 PMID:10502458; IPI with Ghr PMID:11244571; IBA
- Jak3 (Janus kinase 3): enables, IBA
- Jak1 (Janus kinase 1): enables, IPI with Ghr PMID:11244571; IEA; ISO
